# Meier-Gorlin syndrome 5

Organism: Xenopus laevis
Source: Alliance of Genome Resources disease annotations
Evidence codes: IEA electronic annotation

A Meier-Gorlin syndrome that has material basis in homozygous or compound heterozygous mutation in the CDC6 gene on chromosome 17q21.

Associated genes (2):
- cdc6.L (cell division cycle 6 L homeolog): implicated via orthology, IEA based on CDC6 (Hsa)
- cdc6.S (cell division cycle 6 S homeolog): implicated via orthology, IEA based on CDC6 (Hsa)

Identifier: DOID:0080516
Synonyms: MGORS5
Parent terms: is a autosomal recessive disease; is a Meier-Gorlin syndrome
